Organism: Homo sapiens
Source: Enrichr library Rummagene transcription factors
Set type: gene sets mined from supplementary tables of open-access papers
Resource: https://rummagene.com/

Genes (47):
SRF SMC2 MAD2L1 TIPIN BUB1 CDT1 MCM6 LIG1 HAUS1 PRIM2 E2F8 MXD3 CKS1B CDKN2C PKMYT1 MCM2 DNMT1 CCNB1 EZH2 CHEK1 CDCA3 NCAPG2 NCAPD2 PRC1 MCM7
CKAP2 E2F7 HELLS FOXM1 CDCA5 E2F1 CDC6 CDKN2A ASF1B AURKA RBL1 AURKB CHAF1B ANLN CDKN1A CDK1 MCM5 SEPTIN10 MCM4 CCNA2 PLK1 DDIT3

Set: PMC7689163-mmc4.xlsx-Cluster3vs4-TBX2 NS TBX2
Study: PMC7689163
